# spliceosomal tri-snRNP complex assembly

Organism: Candida parapsilosis CDC317
Source: Gene Ontology annotations
Aspect: biological process
Evidence codes: IEA electronic annotation

The formation of a tri-snRNP complex containing U4 and U6 (or U4atac and U6atac) snRNAs and U5 snRNAs and associated proteins. This includes reannealing of U4 and U6 (or U4atac and U6atac) snRNAs released from previous rounds of splicing to reform the U4/U6 snRNP (or U4atac/U6atac snRNP) as well as the subsequent association of the U5 snRNP with the U4/U6 snRNP (or U4atac/U6atac snRNP) to form a tri-snRNP that is ready to reassemble into another spliceosome complex.

Genes annotated directly (1):
- CPAR2_104480 (U4/U6-U5 snRNP complex subunit): acts upstream of or within, IEA

Identifier: GO:0000244
Synonyms: assembly of spliceosomal tri-snRNP; spliceosomal tri-snRNP assembly
Parent terms: is a spliceosomal snRNP assembly
